Organism: Homo sapiens
Source: Enrichr library PFOCR Pathways 2023
Set type: genes read from a pathway figure of a published paper
Resource: https://pfocr.wikipathways.org/

Genes (18):
BAMBI, BMP4, CER1, DUSP9, INVS, LEFTY2, LIF, LIFR, NANOG, NODAL, POR, ROCK2, SKIL, SOST, SOX2, STAT3, TCF3, TEF

Set: PMC5877599 F4
Study: PMC5877599
